Organism: Dictyostelium discoideum
Source: Gene Ontology annotations
Aspect: cellular component
Evidence codes: IEA electronic annotation

Genes annotated directly (2):
- DDB_G0280777 (BRD group protein): part of, IEA
- taf6 (TATA-binding protein-associated-factor): part of, IEA

GO term: SLIK (SAGA-like) complex
A SAGA-type histone acetyltransferase complex that contains a smaller form of Spt7 (lacking the SPT8 binding region) than the fungal SAGA complex, and consequently lacks Spt8. The complex is involved in the yeast retrograde response pathway, which is important for gene expression changes during mitochondrial dysfunction.
Identifier: GO:0046695
Synonyms: SAGA (alt) complex; SALSA complex; SLIK/SALSA complex
Parent terms: is a SAGA-type complex
